# renal necrosis

Organism: Mus musculus
Source: Mouse Genome Informatics, Mammalian Phenotype annotations of single-gene genotypes

morphological changes resulting from pathological death of renal tissue; usually due to irreversible damage

Genes whose perturbation gives this phenotype (8):
- Bcr (BCR activator of RhoGEF and GTPase): Bcr<tm1Hkp>/Bcr<tm1Hkp> PMID:7889565
- Gstz1 (glutathione transferase zeta 1 (maleylacetoacetate isomerase)): Gstz1<tm1Jmfc>/Gstz1<tm1Jmfc> PMID:12052898
- Pkhd1 (polycystic kidney and hepatic disease 1): Pkhd1<tm1Gwu>/Pkhd1<tm1Gwu> PMID:18235088
- Trex1 (three prime repair exonuclease 1): Trex1<tm1Tld>/Trex1<tm1Tld> PMID:15254239
- Ptgis (prostaglandin I2 (prostacyclin) synthase): Ptgis<tm1Tada>/Ptgis<tm1Tada> PMID:12403673
- Itgb3 (integrin beta 3): Itgb3<tm1Hyn>/Itgb3<tm1Hyn> PMID:9916135
- Spta1 (spectrin alpha, erythrocytic 1): Spta1<sph-Dem>/Spta1<sph-Dem> PMID:11154235
- Kl (klotho): Kl<ecalc1>/Kl<ecalc1> PMID:25860694

Further genes annotated to more specific terms (22):
- Aprt (adenine phosphoribosyl transferase)
- Cdh6 (cadherin 6)
- Cdk10 (cyclin dependent kinase 10)
- Clec2h (C-type lectin domain family 2, member h)
- Crim1 (cysteine rich transmembrane BMP regulator 1)
- Dnase1 (deoxyribonuclease I)
- Hells (helicase, lymphoid specific)
- Hmox1 (heme oxygenase 1)
- Mocos (molybdenum cofactor sulfurase)
- Nos3 (nitric oxide synthase 3, endothelial cell)
- Rrm2b (ribonucleotide reductase M2 B (TP53 inducible))
- Sall1 (spalt like transcription factor 1)
- Slc7a9 (solute carrier family 7 (cationic amino acid transporter, y+ system), member 9)
- Smad3 (SMAD family member 3)
- Spp1 (secreted phosphoprotein 1)
- Sptb (spectrin beta, erythrocytic)
- Stk24 (serine/threonine kinase 24)
- Tgfb1 (transforming growth factor, beta 1)
- Tlr4 (toll-like receptor 4)
- Tusc2 (tumor suppressor 2, mitochondrial calcium regulator)
- Umod (uromodulin)
- Uox (urate oxidase)

Identifier: MP:0003946
Synonyms: kidney necrosis; necrotic kidney; necrotic kidneys
Parent terms: is a abnormal kidney morphology
Child terms with annotated genes: renal tubular necrosis (21); nephron necrosis (2)
